Organism: Mus musculus (genes given as human orthologs)
Source: Harmonizome dataset MGI Mouse Phenotype Associations 2023
Set type: phenotype
Association: gene-phenotype associations from phenotyping studies of knockout mice
Measurement: association by various assays depending on phenotype

Genes (15):
CCR1, CCR2, DPP4, EBI3, EGFR, IFIT1B, IFNAR1, IFNG, MUC4, MYD88, PLAT, PTGDR, SERPINE1, STAT1, TICAM1

Gene list: increased susceptibility to Coronaviridae infection induced morbidity/mortality
increased likelihood that an organism will display the expected moribund state caused by a Coronaviridae infection or from components of or toxins produced by a virus from this Family (Medical Subject Headings)
